Organism: Homo sapiens
Source: Gene Ontology annotations
Aspect: biological process
Evidence codes: IC inferred by curator; IEA electronic annotation; ISS sequence or structural similarity

Genes annotated directly (2):
- IL1B (interleukin 1 beta): involved in, IC PMID:1919436
- ZBTB1 (zinc finger and BTB domain containing 1): involved in, ISS; IEA

Further genes annotated to more specific terms (65):
- ARID5A (AT-rich interaction domain 5A)
- AZGP1 (alpha-2-glycoprotein 1, zinc-binding)
- B2M (beta-2-microglobulin)
- CD1A (CD1a molecule)
- CD1B (CD1b molecule)
- CD1C (CD1c molecule)
- CD1D (CD1d molecule)
- CD1E (CD1e molecule)
- CD55 (CD55 molecule (Cromer blood group))
- CD7 (CD7 molecule)
- CD81 (CD81 molecule)
- CYRIB (CYFIP related Rac1 interactor B)
- DENND1B (DENN domain containing 1B)
- FADD (Fas associated via death domain)
- FBXO38 (F-box protein 38)
- FZD5 (frizzled class receptor 5)
- HLA-A (major histocompatibility complex, class I, A)
- HLA-B (major histocompatibility complex, class I, B)
- HLA-C (major histocompatibility complex, class I, C)
- HLA-DRA (major histocompatibility complex, class II, DR alpha)
- HLA-DRB1 (major histocompatibility complex, class II, DR beta 1)
- HLA-DRB3 (major histocompatibility complex, class II, DR beta 3)
- HLA-E (major histocompatibility complex, class I, E)
- HLA-F (major histocompatibility complex, class I, F)
- HLA-G (major histocompatibility complex, class I, G)
- HLA-H (major histocompatibility complex, class I, H (pseudogene))
- HSPD1 (heat shock protein family D (Hsp60) member 1)
- IL12A (interleukin 12A)
- IL12B (interleukin 12B)
- IL12RB1 (interleukin 12 receptor subunit beta 1)
- IL18 (interleukin 18)
- IL18R1 (interleukin 18 receptor 1)
- IL1R1 (interleukin 1 receptor type 1)
- IL23A (interleukin 23 subunit alpha)
- IL23R (interleukin 23 receptor)
- IL4 (interleukin 4)
- IL6 (interleukin 6)
- KLHL22 (kelch like family member 22)
- MALT1 (MALT1 paracaspase)
- MAP3K7 (mitogen-activated protein kinase kinase kinase 7)
- MR1 (major histocompatibility complex, class I-related)
- NECTIN2 (nectin cell adhesion molecule 2)
- NLRP3 (NLR family pyrin domain containing 3)
- NMU (neuromedin U)
- PRKAA1 (protein kinase AMP-activated catalytic subunit alpha 1)
- PRKCZ (protein kinase C zeta)
- PVR (PVR cell adhesion molecule)
- RAET1E (retinoic acid early transcript 1E)
- RAET1G (retinoic acid early transcript 1G)
- RAET1L (retinoic acid early transcript 1L)
- RSAD2 (radical S-adenosyl methionine domain containing 2)
- SECTM1 (secreted and transmembrane 1)
- SLAMF1 (signaling lymphocytic activation molecule family member 1)
- SLC22A13 (solute carrier family 22 member 13)
- STX7 (syntaxin 7)
- TBX21 (T-box transcription factor 21)
- TNFSF4 (TNF superfamily member 4)
- TRAF2 (TNF receptor associated factor 2)
- TRAF6 (TNF receptor associated factor 6)
- ULBP1 (UL16 binding protein 1)
- ULBP2 (UL16 binding protein 2)
- ULBP3 (UL16 binding protein 3)
- XCL1 (X-C motif chemokine ligand 1)
- YWHAG (tyrosine 3-monooxygenase/tryptophan 5-monooxygenase activation protein gamma)
- ZP3 (zona pellucida glycoprotein 3)

GO term: positive regulation of T cell mediated immunity
Any process that activates or increases the frequency, rate, or extent of T cell mediated immunity.
Identifier: GO:0002711
Synonyms: positive regulation of T lymphocyte mediated immunity; positive regulation of T-cell mediated immunity; positive regulation of T-lymphocyte mediated immunity; up regulation of T cell mediated immunity; up-regulation of T cell mediated immunity; upregulation of T cell mediated immunity
Parent terms: is a positive regulation of lymphocyte mediated immunity; is a regulation of T cell mediated immunity; is a positive regulation of adaptive immune response based on somatic recombination of immune receptors built from immunoglobulin superfamily domains
Regulates: positively regulates T cell mediated immunity
Child terms with annotated genes: positive regulation of type IV hypersensitivity (1); positive regulation of T cell mediated cytotoxicity (34); positive regulation of T cell cytokine production (27); positive regulation of T cell mediated immune response to tumor cell (9)
